# epidermolytic hyperkeratosis

Organism: Xenopus tropicalis
Source: Alliance of Genome Resources disease annotations
Evidence codes: IEA electronic annotation

An ichthyosis that is characterized by generalized erythema, skin blisters and skin fragility, manifested at birth.

Associated genes (6):
- krt57 (keratin 57): implicated via orthology, IEA based on Krt10 (Mmu)
- krt24 (keratin 24): implicated via orthology, IEA based on Krt10 (Mmu)
- jup (junction plakoglobin): implicated via orthology, IEA based on Jup (Mmu)
- krt78 (keratin 78, gene 1): implicated via orthology, IEA based on KRT1 (Hsa); IEA based on KRT1 (Hsa), Krt1 (Mmu)
- krt78.4 (keratin 78, gene 4): implicated via orthology, IEA based on KRT1 (Hsa); IEA based on KRT1 (Hsa), Krt1 (Mmu)
- krt78.2 (keratin 78, gene 2): implicated via orthology, IEA based on KRT1 (Hsa); IEA based on KRT1 (Hsa), Krt1 (Mmu)

Identifier: DOID:4603
Synonyms: BCIE; BIE; bullous congenital ichthyosiform erythroderma; bullous erythroderma ichthyosiforme; bullous erythroderma ichthyosiformis congenita of Brocq; bullous ichthyosiform erythroderma
Parent terms: is a ichthyosis; is a Genetic Skin Diseases
Child terms with annotated genes: epidermolytic hyperkeratosis 1 (3)
